# CHEMBL461571

Organism: Homo sapiens
Source: Probes & Drugs

Targets (28):
- PTGDR (prostaglandin D2 receptor): biochemical pActivity 5.07
- DRD2 (dopamine receptor D2): biochemical pActivity 5.45
- SLC6A4 (solute carrier family 6 member 4): biochemical pActivity 6.01
- PTGER4 (prostaglandin E receptor 4): biochemical pActivity 5.43
- PPARA (peroxisome proliferator activated receptor alpha): cellular pActivity 6.5
- SLC6A2 (solute carrier family 6 member 2): biochemical pActivity 5.67
- PTGER3 (prostaglandin E receptor 3): biochemical pActivity 5.91
- ALOX5 (arachidonate 5-lipoxygenase): biochemical pActivity 5.79
- ADRB1 (adrenoceptor beta 1): biochemical pActivity 5.39
- ADRA2B (adrenoceptor alpha 2B): biochemical pActivity 6.11
- PTGFR (prostaglandin F receptor): biochemical pActivity 5.56
- OPRM1 (opioid receptor mu 1): biochemical pActivity 5.73
- PPARG (peroxisome proliferator activated receptor gamma): biochemical pActivity 8.22; cellular pActivity 8.4
- HTR2B (5-hydroxytryptamine receptor 2B): biochemical pActivity 5.94
- ADRA2A (adrenoceptor alpha 2A): biochemical pActivity 5.78
- PTGIR (prostaglandin I2 receptor): biochemical pActivity 5.2
- DRD1 (dopamine receptor D1): biochemical pActivity 5.82
- SLC6A3 (solute carrier family 6 member 3): biochemical pActivity 5.47
- ADRB3 (adrenoceptor beta 3): biochemical pActivity 5.31
- DRD3 (dopamine receptor D3): biochemical pActivity 6.08
- CHRM4 (cholinergic receptor muscarinic 4): biochemical pActivity 5.87
- EGFR (epidermal growth factor receptor): biochemical pActivity 5.65
- CHRM3 (cholinergic receptor muscarinic 3): biochemical pActivity 5.81
- OPRD1 (opioid receptor delta 1): biochemical pActivity 5.77
- TACR2 (tachykinin receptor 2): biochemical pActivity 6.28
- OPRK1 (opioid receptor kappa 1): biochemical pActivity 5.46
- TBXA2R (thromboxane A2 receptor): biochemical pActivity 5.69
- KCNH2 (potassium voltage-gated channel subfamily H member 2): biochemical pActivity 5.49
